Glanzmann thrombasthenia 1
Caenorhabditis elegans, Alliance of Genome Resources disease annotations

A blood coagulation disease characterized by autosomal recessive inheritance of failure of platelet aggregation and absent or diminished clot retraction that has material basis in mutation in the ITGA2B or ITGB3 genes on chromosome 17q21.32.

Identifier: DOID:2219
Synonyms: BDPLT2; deficiency of GP 2b 3a complex; Glanzmann's thrombasthenia; Glanzmann thrombasthenia; Glanzmann Thrombasthenia, Type A; Glycoprotein Complex IIb IIIa, Deficiency Of
Parent terms: is a blood platelet disease; is a Inherited Blood Coagulation Disease
Evidence codes: IEA electronic annotation

Associated genes (2):
- pat-3 (Integrin beta pat-3): implicated via orthology, IEA based on ITGB3 (Hsa), Itgb3 (Mmu)
- pat-2 (Integrin alpha pat-2): implicated via orthology, IEA based on ITGA2B (Hsa)
